Gene list: Mitral valve prolapse
Species: Homo sapiens
Database: Enrichr library Jensen DISEASES
Set type: genes associated with a disease
Resource: http://diseases.jensenlab.org/

Genes (15):
- LINC00536 (long independently transcribed non-coding RNA 536)
- COL5A2 (collagen type V alpha 2 chain)
- VPS13B (vacuolar protein sorting 13 homolog B)
- TNXB (tenascin XB)
- ABCC6 (ATP binding cassette subfamily C member 6)
- FBN2 (fibrillin 2)
- LMCD1 (LIM and cysteine rich domains 1)
- ELN (elastin)
- DCHS1 (dachsous cadherin-related 1)
- ACTA2 (actin alpha 2, smooth muscle)
- ECM2 (extracellular matrix protein 2)
- PDLIM1 (PDZ and LIM domain 1)
- ADAMTSL4 (ADAMTS like 4)
- AVL9 (AVL9 cell migration associated)
- WRNIP1 (WRN helicase interacting protein 1)
